MSaaaap
Caenorhabditis elegans, WormBase anatomy annotations

embryonic cell

Identifier: WBbt:0006143
Parent terms: is a embryonic cell

Genes expressed here (5):
- egl-18 (Putative transcription factor egl-18): WBPaper00004833
- elt-6 (Transcription factor elt-6): WBPaper00004833
- hlh-2 (Helix-loop-helix protein hlh-2): WBPaper00002826
- med-1 (GATA-type domain-containing protein): WBPaper00004636
- pha-4 (Defective pharyngeal development protein 4): WBPaper00040986; WBPaper00031983

Genes expressed here: WBPaper00040986 (18):
ceh-16, ceh-21, ceh-41, cep-1, dhhc-10, die-1, dpl-1, eef-1A.1, fkh-4, glp-1, lin-26, madf-10, nhr-49, R144.3, saeg-2, sdz-28, sup-37, zip-8
